Organism: Homo sapiens
Source: miEAA, miRWalk GO mature

microRNAs (7):
- hsa-let-7i
- hsa-let-7i-5p
- hsa-miR-1-3p
- hsa-miR-146a-5p
- hsa-miR-21-5p
- hsa-miR-335-5p
- hsa-miR-363-3p

microRNA set: GO0010572 positive regulation of platelet activation
